# TG(14:0/24:1(15Z)/20:4(8Z,11Z,14Z,17Z))

Organism: Homo sapiens
Source: Harmonizome dataset HMDB Metabolites of Enzymes
Set type: metabolite
Association: protein-metabolite associations by manual literature curation
Measurement: association by literature curation

Genes (34):
APOA1 APOA4 APOA5 APOB APOC3 APOE CD36 CEL CES1 CETP CPT1A CPT1B CPT2 DGAT1 DGAT2 LIPA LIPC LIPE LIPF LIPG LPL MGLL MOGAT1 MOGAT2 MOGAT3
MTTP P4HB PLB1 PNLIP PNLIPRP1 PNLIPRP2 PNPLA3 PNPLA4 SLC27A1

Link: http://www.hmdb.ca/metabolites/HMDB42506
